Organism: Rattus norvegicus
Source: Gene Ontology annotations
Aspect: molecular function
Evidence codes: IEA electronic annotation

Genes annotated directly (1):
- Hsd17b4 (hydroxysteroid (17-beta) dehydrogenase 4): enables, IEA

Further genes annotated to more specific terms (4):
- Hacd2 (3-hydroxyacyl-CoA dehydratase 2)
- Hacd1 (3-hydroxyacyl-CoA dehydratase 1)
- Hacd3 (3-hydroxyacyl-CoA dehydratase 3)
- Hacd4 (3-hydroxyacyl-CoA dehydratase 4)

GO term: (2E)-enoyl-CoA hydratase activity
Catalysis of the reaction: a (3R)-3-hydroxyacyl-CoA = a (2E)-enoyl-CoA + H2O.
Identifier: GO:0080023
Synonyms: (3R)-3-hydroxyacyl-CoA dehydratase activity; 3R-hydroxyacyl-CoA dehydratase activity
Parent terms: is a 3-hydroxyacyl-CoA dehydratase activity
Child terms with annotated genes: very-long-chain (3R)-3-hydroxyacyl-CoA dehydratase activity (5)
